# cavitated compound organ

Organism: Danio rerio
Source: FishEnrichr library Anatomy GeneRIF
Set type: genes linked to the term through PubMed papers that mention both

Genes (386):
100885853 799086 actc2 acvrl1 agr2 ahi1 ahr2 aldh1a3 aldh8a1 anln anos1a anos1b arhgap18 arl6 arnt2 ascl1a asic2 asic4a asic4b atg5 avp b3glcta bbs9 bcl6aa bhlhe22
bmp2b bnip3lb brca2 brd2a bsx calb2b calr canx cart1 cart4 cav1 cc2d2a cd2ap cdc42 cdh1 cdh6 cdon celsr3 cemip2 chuk clint1a clrn1 cnga2a cnr1 cntn1a
cntn2 col12a1a col4a5 col4a6 crabp2a crabp2b crb1 crhb crip2 crmp1 cryaa csrp1a ctnnb1 cyp11a1.1 cyp11a1.2 cyp19a1a cyp19a1b cyp21a2 cyp26a1 cyp26b1 dbx1b dchs1b ddc ddx39ab dld
dmrta2 dnmt1 dre-mir-137-1 dre-mir-137-2 dre-mir-143-1 dusp6 dzip1l eaf1 egfl7 ehd1b ehd3 elmo1 elnb elovl4a elovl4b emx2 emx3 etv4 etv5a etv5b f3b fabp2 fat1a fbl fbn3
fdx1 fdx1b fez1 fgf16 fgf19 fgf1a fgf4 fgfr2 foxc1a foxc1b foxg1a foxo3a foxo3b foxp2 fras1 frem1a frem1b frem2a frem2b frem3 frzb fxyd3 fzd3a galr2b gata1a
gata2a gata4 gdnfa gfap ghrl ghsra gja1b gjd2b gli1 gli2a gli2b gna13b gnat2 gnb5b gnrh2 gpia gpib gpr151 greb1 grid2 grk3 grk5 gsdf gsk3ba gsx1
guca1c hand2 haus3 hcrt heg1 her11 her4.2 hey1 hey2 hmmr hnf1ba hnf4a hoxb1a hps5 hsf4 id4 ift38 igf1 ihhb inaa iqgap2 irf8 irx1a irx1b irx3a
irx3b irx7 isl1a itga2b itga5 jag1b jag2b kcnh6a kcnk10a kdm6ba kdm6bb kera kirrel2 kiss1ra klf2a klf6a klf7a klf8 krit1 lef1 lgr4 lgr6 lhx2b lhx5 lhx9
lmx1bb LOC101885606 ltbp3 lum mdka mecom med12 med24 meox1 met metap2b mib1 mir133b mlh1 mmp2 mmp9 mul2 mvp mycn myd88 myh7 myo1ea myo5b myt1lb ndnl2
nectin1a nectin1b neurog1 nf2b nkx2.7 nocta noctb nos2b notch3 noto npas4l nphp4 nphs1 nppa nppb npr2 nr1h3 nr2e1 nr2e3 nr2f1a nr4a2b nr5a1a nrarpa nrarpb nrp2b
ntf3 ntn1a ntn1b ntn2 ntn4 ntrk1 ntrk2b ntrk3a nxph1 opn1sw2 otol1a otx2a otx2b p2rx4a p4ha2 park7 pax6a pax6b pax8 pcdh17 pcdh1g18 pdzrn3a phox2bb pikfyve pitx3
pllp poc1b pomca ponzr1 popdc2 pou3f2b ppp1r14aa prkn prom1b prox1a prrx1b prune2 ptch2 ptgs2a ptk2ab ptprfa ptpro pvalb7 rab8a rac1a rac3b rbp4 rfng rnf152 rnf207b
robo3 rock2a rxfp1 s100b s1pr2 sae1 satb2 scarb2a scinla sec13 sec31a sec61a1a sema3d sema4d serpine1 sfrp1a sgca shbg shox2 sim1a six3a slc26a2 slc2a2 slc6a3 slc6a5
slit2 smad3a smad3b smarca4a smtlb smtnl2 sost sox4a sox4b sox9b spra spred2b spry1 srgap2 stm stmn2b tac1 tal1 tbx16 tbx5a tbxta tcf7l2 tdgf1 tet2 tet3
tfap2a tmc1 tmc2a tmem234 tmem67 tmsb4x tnfa tnksa tnksb tp63 tph2 traf2a trappc11 tshz1 ucn1 uhrf1 unc119a1 urp1 urp2 usp40 valopa vangl2 vegfc vhl vipr2
vps18 vps39 wnt2 wnt2bb wt1b yap1 zeb2a zeb2b zic1 zic4 znf574
